# viscosity

Organism: Homo sapiens
Source: Harmonizome dataset GeneRIF Biological Term Annotations
Set type: biological term
Association: gene-biological term associations from literature-supported statements describing functions of genes
Measurement: association by literature curation

Genes (19):
AMY1A, APOA5, FGB, GCKR, GRK5, KLK1, KLK10, KLK13, KLK14, KLK2, KLK3, KLK5, KLK6, KLK7, KLK8, PLAT, ROCK1, TRPV4, ZPR1
